Organism: Homo sapiens
Source: Enrichr library Rare Diseases AutoRIF ARCHS4 Predictions
Set type: genes associated with a disease
Resource: https://amp.pharm.mssm.edu/geneshot/

Genes (200):
APOBR, TNFRSF14, SPI1, XPO6, RAB5C, ZNF710, LAMP1, NUCB1, RAPGEF1, STAT5A, ARHGEF11, NFKB2, SMAP2, USF2, HELZ2, SLC38A10, SLC15A3, CTDSP1, GNAI2, PNPLA6, RELB, SQOR, RIN3, PIK3R5, PPP1R9B,
USP19, EFHD2, STK40, SIPA1, AQP9, FURIN, TRAPPC14, ELL, TLR2, ARHGEF1, MAPKAPK2, PPM1M, SIGLEC9, VSIR, RAB43, GMIP, GBP2, STX11, PPP1R12C, NCF2, AOAH, TCIRG1, BCL3, SH3BP1, SBF1,
WDTC1, ANXA11, CIC, KLF13, CSK, TOM1, MAP3K3, LAPTM5, PILRA, ZNF865, ADAM8, TFE3, CCR1, CYTH4, IGF2R, HK3, TRIM25, MINK1, ELF4, SEPTIN9, OSCAR, LCP1, TMEM259, TMBIM1, ACSL1,
PPP6R1, PLCB2, CMTR1, NADK, PLEKHM2, EHD1, GRINA, LRP10, UNC93B1, HLA-E, CLCN7, NCKAP1L, RASSF5, IL17RA, TYK2, MGAT1, PSAP, DOCK2, DENND4B, ABCD1, INTS1, SBNO2, TGFB1, STXBP2, PFKFB3,
LRCH4, CYBA, RNF19B, SIRPA, CTSZ, DNM2, CSNK1G2, LILRA6, GAA, GRK2, PLEKHO2, GRAMD1A, RXRA, MAP3K11, LILRB2, CYBB, RAB35, CCR5, ARRB2, GRN, ATXN7L3, C5AR1, LGALS9, NLRC5, SLC8B1,
CYTH1, PACSIN2, STAT5B, ISY1-RAB43, MAN2B1, SUN2, WDR81, EML3, GRK6, HCLS1, HLA-A, IFNGR2, STAT6, NPL, TAP1, ARHGEF2, PARP10, FCGRT, N4BP1, TBC1D2B, ARHGAP30, HLA-B, TRAPPC10, THEMIS2, TLN1,
HCK, MLLT6, PRKCD, ITGAX, AP5B1, LITAF, ANAPC2, LRRC25, CORO7, NBEAL2, ARHGAP27, ARHGAP4, ARHGAP45, PIM3, TNFAIP2, IL6R, CTSS, OGFR, GNB2, GAK, ARAP1, RHOG, WAS, EMILIN2, SLC6A6,
REXO1, TNIP1, MYO9B, FMNL1, RPS6KA1, EHBP1L1, NINJ1, TNFRSF1B, CEBPB, FBRS, DPP7, SIGLEC1, PBX2, MYO1F, ITM2B, TAOK2, LILRB3, IL10RA, GPSM3, XAB2, TYMP, WIPF1, TMEM127, TLR8, UPF1

Gene set: Sclerosing mesenteritis
